9-cis-beta-carotene 9',10'-cleavage oxygenase activity
Arabidopsis thaliana, Gene Ontology annotations

Catalysis of the reaction: 9-cis-beta-carotene + O2 = 9-cis-10'-apo-beta-carotenal + beta-ionone.

Identifier: GO:0102395
Parent terms: is a oxidoreductase activity, acting on single donors with incorporation of molecular oxygen, incorporation of two atoms of oxygen
Aspect: molecular function
Evidence codes: IEA electronic annotation

Genes annotated directly (1):
- CCD7 (carotenoid cleavage dioxygenase 7): enables, IEA
